# catecholaminergic polymorphic ventricular tachycardia

Organism: Rattus norvegicus
Source: Rat Genome Database disease ontology annotations
Evidence codes: ISO sequence orthology; ISS sequence or structural similarity

A heart conduction disease characterized by adrenergically induced ventricular tachycardia manifesting as syncope and sudden death during exercise, stress or catecholamine infusion without the presence of structural cardiac abnormalities.

Genes annotated directly (11):
- Akap9 (A-kinase anchoring protein 9): ISO from ClinVar PMID:23861362
- Ank2 (ankyrin 2): ISO from ClinVar PMID:16253912
- Calm1 (calmodulin 1): ISO from ClinVar PMID:23040497
- Casq2 (calsequestrin 2): ISO from ClinVar PMID:12034872; ISO from ClinVar PMID:12386154
- Dsg2 (desmoglein 2): ISO from ClinVar PMID:17105751
- Fkbp1b (FKBP prolyl isomerase 1B): ISS from MouseDO
- Lmna (lamin A/C): ISO from ClinVar PMID:12376891
- Ryr2 (ryanodine receptor 2): ISO from ClinVar PMID:11078270; ISO from ClinVar PMID:11157710; ISO from ClinVar PMID:34546463
- Scn5a (sodium voltage-gated channel alpha subunit 5): ISO from ClinVar PMID:15840476; ISO from ClinVar PMID:23631430
- Trdn (triadin): ISO from ClinVar PMID:16199547; ISO PMID:22422768
- Vangl1 (VANGL planar cell polarity protein 1): ISO from ClinVar PMID:24033266

Genes annotated directly: ISO from ClinVar (4):
Gabra1, Tecrl, Klhl8, Mybpc3

Further genes annotated to more specific terms (4):
Tpm1, Calm3, Dsp, Trpm4

Identifier: DOID:0060674
Synonyms: bidirectional tachycardia induced by catecholamines; catecholamine-induced polymorphic ventricular tachycardia
Parent terms: is a monogenic disease; is a heart conduction disease; is a Ventricular Tachycardia
Child terms with annotated genes: catecholaminergic polymorphic ventricular tachycardia 1 (10); catecholaminergic polymorphic ventricular tachycardia 2 (2); catecholaminergic polymorphic ventricular tachycardia 3 (1); catecholaminergic polymorphic ventricular tachycardia 4 (1); catecholaminergic polymorphic ventricular tachycardia 5 (1); long QT syndrome 16 (1)
